Factor: MBD4 (methyl-CpG binding domain 4, DNA glycosylase) (part 6 of 11)
Species: Homo sapiens
Database: GTRD 20.06
Method: at least one ChIP-seq meta-cluster of the factor in the promoter, -1000 to +100 bp from the transcription start site

Bound genes, continued:
ENSG00000225506 AC093248.1 AC090340.1 ATG12 ING2-DT THRA LINC02082 AC006055.1 ALG1L9P ZNF274 ENSG00000271137 KRTAP12-3 ENSG00000256835 C1QTNF3-AMACR RSBN1L ZNF775-AS1 ACOT13 ENSG00000282413 NENF RPL21 ENSG00000215480 WDR26 MCF2L NKD2 AC087276.2
SERPINA3 ETFBKMT ENSG00000271269 RN7SL284P ENSG00000267905 EPN2 ARL6 MAN1B1 SYCP1 AC009387.1 MIR3921 INTS9 RDM1 SNORD22 RFC4 DPY19L2P2 EPHA5-AS1 RN7SKP12 PGS1 MIR5696 ATP5F1C ZNF688 ENSG00000262678 RIN2 AC007952.4
FBXO43 AC127496.3 ENSG00000281938 SMARCC2 SMC4P1 RTL8A LINC01392 DNLZ ENSG00000258665 XKRX KRT10-AS1 SCARNA16 CNNM2 ENSG00000238189 CAST UBE2FP3 AC244034.2 HTRA2 ODR4 DNAJC24 TLCD2 ZNF552 B3GNT3 APCDD1L CAV1
NPY6R TRBV12-4 PATZ1 MRGPRX1 S1PR1 ENSG00000257444 SLC12A5 ENSG00000270166 TRAJ46 CD300E IQSEC3P3 PMS2 ENSG00000276206 VEPH1 AC018866.1 PTPN4 PCTP ENSG00000221406 GGT7 GDF5 LDB2 AC106037.3 ATXN7L3B MKNK1 AL157400.1
AC098657.2 ENSG00000275437 MICU3 LMAN1 AC079414.3 AC131238.1 HRK SKA1 ZBTB20-AS5 LOC100421622 RPL21P31 CYC1 APBB1 UGT1A7 SAMD14 ENSG00000283553 NEURL2 TMEM108 LINC02219 ZCCHC7 STEAP1B-AS1 NFE4 IARS1 AL161757.3 IDI1
CASTOR1 TAS2R6P EPIC1 AC006450.1 CREBRF TNIK CCDC28B NASP CALHM1 ENSG00000255300 RPL23AP74 RNU6-480P SEMA4C LOC100289518 LY86-AS1 MAEA AP003774.1 AC074044.1 RBM14 LOC124902825 EIF1B ELN AL162713.1 RPL12P23 IL17RA
HOXA3 ENSG00000224688 ENSG00000236796 HIPK3 LOC105378482 ATXN10 RNF215 RN7SKP114 ADAMTS19 ENSG00000271196 PCM1 SIX5 TSPAN8 AGAP1 HBD CCDC89 MAGOHB SLAIN2 MIR103A1 SPTY2D1 IGFL4 LILRB1 SHD MRPL40 SEC31B
RNU6-1291P ENSG00000267375 ENSG00000259788 CTDSPL RAB33B-AS1 AL365318.1 GLYAT FAM221A CLEC2B ENSG00000233020 RNU5E-3P AC097505.1 MIR3193 DEGS2 PDE9A ENSG00000253086 AC022182.1 VOPP1 PLEKHA7 ENSG00000159216 ENDOD1 SYT9-AS1 IGHG3 SEMA4A ENSG00000266907
WASIR2 DOCK11 AF230666.1 OLFM2 LOC402229 WFDC2 WFDC5 LINC01304 RAD50 ZNF826P DNAJC9 ENSG00000219682 LINC02958 LINC02716 LINC01564 ENSG00000236739 ZBTB20-AS3 SUOX AP000842.1 LOC729732 CLU RNVU1-23 LINC01499 LINC02381 NFIA-AS2
LINC00857 AC013731.1 MTLN PTDSS1 AS3MT AC003992.1 PARGP1 FUT6 ZFP3 SENP5 AC010273.2 LOC124909401 CRTAP ENSG00000266356 SDAD1P1 AP001469.2 PLAUR SDHD ENSG00000283189 IGHV3-64 SLC1A5 RNU1-38P MARCHF6-DT AFMID HIKESHI
AC092920.1 AC009097.2 ERICH1 MAP9 ENSG00000241464 CES4A ENSG00000276521 CATIP-AS1 PTPN9 ADAMTS17 IFIT1 CHM ENSG00000233952 AFDN IGLV7-46 LAMP5-AS1 DPH6 MANF TMEM223 ENSG00000227078 ENSG00000279504 ZIM2 SMAD7 AP003123.1 TNF
TTC31 ENSG00000281267 WNT5A PRND AC002368.1 CHD9 Metazoa_SRP ASAH1 AL357052.1 LIN7A FAM53A MCF2L2 ENSG00000213386 SYT17 NDUFS3 LOC124906892 GAA WWOX MTCO3P2 VAMP4 KLHDC10 ENSG00000230555 ENSG00000239899 LINC02985 COQ10A
LOC102723878 AC060766.4 MBD1 MIR3182 IKZF2 RNA5SP371 ENSG00000264630 ENSG00000274121 ENSG00000271596 RPS29P6 RN7SL691P KRTAP26-1 CDH10 PHACTR1 KCNA2 ENSG00000114374 ZNF334 AC124066.1 TRIM44 NLE1 AL160153.1 NCAPH PSMA4 GABRE ABHD11
MED17 AP005131.4 IGLV3-25 ENSG00000232117 ENSG00000250190 RN7SL371P CCDC134 ENSG00000255104 CALR3 CEBPB INTS7 SLC38A7 STYXL1 RPS4XP12 CMTM8 MIR3148 USP10 CLINT1 AC110767.1 LOC124900196 SERPINA5 LINC02310 ENSG00000229120 EFCAB7 FAM86C2P
CIART CNN1 SPTAN1 TAF1 ENSG00000256004 ENSG00000279619 LOC100132078 AC120498.9 AL137078.2 GPR152 POLR3D RN7SL624P PANX2 ENSG00000205414 CHI3L2 HEATR5B AL139807.1 ENSG00000248846 ZNF697 RIPOR1 ENSG00000271855 FLRT3 ENSG00000281873 ENSG00000257839 PPIAP63
LINC03122 ENSG00000248222 ENSG00000276784 CDHR1 ANKS6 ENSG00000278842 AL352979.2 ZSCAN21 MAT1A ENSG00000255356 PCDH15 ENSG00000257545 MCOLN2 APOF ALDH5A1 ENSG00000257433 DSCR9 TAF6 ZNF500 JAM3 MYMX TRIAP1 ENSG00000278980 NDRG4 ENSG00000272400
PPP1R3A GABPB2 ENSG00000267332 JUND LINC02453 UTP20 ENSG00000223745 TBC1D2B AC079313.2 ZNF628 SNHG8 GPN1 ENSG00000259863 ENSG00000225660 LMX1B EID2 ENSG00000279649 AC024267.3 ABHD18 ENSG00000238045 ENSG00000260657 AL360014.1 RN7SKP175 COMTD1 RN7SKP68
LINC01888 MCM8 RPS12 EIF4A3 B3GALT4 MAPK1 TRAJ16 SEPTIN4 LOC105371083 RN7SL623P CDCA5 LOC102724159 GLRX3 AC008060.4 SSR1 DNAJB8 AC114760.2 CSF1R MEF2C-AS2 AC090505.2 TUBBP11 TDP2 ARPP19 SNORD101 ENSG00000253702
ENSG00000280087 MLXIPL CPT1B MED16 ENSG00000163156 AQP6 ENSG00000226025 ZHX1-C8orf76 AL512785.1 STAG3L5P RPS8 GDF15 KIF26B ENSG00000275942 AC117944.1 EIF3M ZNF362 LNCOG TRBD1 LRRC70 KLLN AC114956.3 ENSG00000214533 AC009126.1 OLAH
MIR448 BTNL8 ENSG00000269646 RNA5SP270 ALDH7A1 FRRS1 LOC100421336 TIPE3 ABCA1 LOC124904154 BEX4 WDFY4 LINC00612 URGCP ZNF470-DT RB1-DT SCHLAP1 SLC26A4 DCHS1 BTBD10P1 RPL5P32 MDS2 MIEF1 RND3 SYNE3
GOLPH3L IRAK1BP1 EPHX2 PIAS4 PCDHGA5 ITPRID2 NRIP2 RNA5SP115 ENSG00000279259 FIMP1 ENSG00000237938 GLCE ENSG00000254027 SGCG LOC124903420 AC092634.4 ENSG00000249069 DMPK TMEM218 ENSG00000238287 CYP2U1 TRIM41 RNU6-272P PHYHD1 ENSG00000279630
YAE1 MYH2 C5orf15 RAB20 TMEM67 ENSG00000258179 TCF19 FN3KRP PPIL3 C1GALT1 AC023389.1 PIP5KL1 ZNF442 ZNF511 AC005180.1 POU3F2 ENSG00000234360 TRAV25 SERPINA9 ZC3H14 EIF4EBP1 POM121C TDRP ZFP37 GOSR2
GLUD1P2 TTLL11-IT1 ENSG00000281608 ENSG00000281042 DZANK1 S100A12 FOXS1 PLEKHM2 ENSG00000264845 LOC100422639 BNIP3P44 INVS AC097381.3 AKIP1 RABGEF1P2 ENSG00000279432 ENSG00000238021 LINC00161 ENSG00000274740 SEC24B-AS1 ENSG00000283587 MPP4 SPDL1 PRKAR2B ATXN7L2
ETV6 LINC02458 AC022634.2 UPK3BP1 AL355802.3 ARHGAP32 SPRYD3 NUDT16L1 CKB PNLIP ENSG00000231066 AL442067.1 FOCAD FRMPD2 ENSG00000273876 LINC02140 AC009542.1 ZNF426-DT SNTB2 TRAV8-6 AL513523.3 ENSG00000279659 ENSG00000263917 ENSG00000272164 RNU2-15P
TMEM117 PRIM2 SNHG4 HILPDA LINC00601 ENSG00000261220 AL354733.2 ENSG00000267595 AC093904.1 CSNK2B AL031289.1 XRCC3 LINC01988 RPL37P15 DYNLT5 RBISP4 AC010463.3 SCARNA4 PRRT2 PLCE1-AS2 PIMREG RNA5SP435 ENSG00000257976 UNC13B DGKH
ENSG00000273570 LOC196469 LPAR2 MEI1 ENSG00000249157 ENSG00000257225 RNU6-522P ENSG00000229273 MTA1 RBM6 MIR5684 FBXL13 BANF2 CDKL3 MIR211 ENSG00000233008 RDXP1 TMEM274P MIR4296 ENSG00000214298 OR1B1 UBTD1 ENSG00000277502 SPESP1 EIF2A
RNF26 ENSG00000226314 LINC00184 ZFPM2 ENSG00000260769 RNA5SP232 GBP2 SSC4D ZNF528-AS1 AC004946.2 PRKD3 LAP3P1 ENSG00000224616 RGL1 GNB4 ACSF2 ENSG00000180071 ST8SIA1 PREB ARL8B KCTD15 WBP2 RARRES1 OSER1-DT ENSG00000176933
ELOVL7 LTB4R2 AC015967.1 AC020659.2 SAMD15 PCDHGA2 ENSG00000271888 RIOK1 ZNF501 RPL17P38 RNU6-626P ENSG00000233531 AC073655.2 AL359182.1 AL358176.1 ENSG00000253852 TCF7 ENSG00000258038 CD19 ENSG00000231210 LINC02900 AGBL5-AS1 C12orf42-AS1 AKAP9 MPV17L
CD164L2 PDLIM7 AL591167.1 C2 ENSG00000267121 RNU6-426P SLC25A25 ETF1 TPP2 EPC2 AC004691.1 ATRN RNU105C EPS8L3 GLRX2 AC009090.3 BAG1 ENSG00000257658 PKP4 WDFY3 MYLIP LCN12 MTND6P17 MAPKAPK2 OR5M1
ATP13A3 ENSG00000254271 AL031665.2 GCK ENSG00000249096 CALHM4 ZNF830 ENSG00000279809 MED12L LOC124902860 ENSG00000238268 AC103993.1 EPB41L4B AL049835.1 SNHG28 ENSG00000257359 ZSCAN10 AP4M1 C11orf65 SPECC1P2 ENSG00000231369 LRRC27 GPR65 TGM2 RN7SL444P
AL513327.1 LOC124906002 ATP2B3 ENSG00000230053 TRAV4 LOC124903387 NPAS2 ARHGAP23 IGKJ4 TTI2 AC023813.3 LUZP1 TLK1 RTN4RL1 ENSG00000267179 THAP10 MAGEA8 ENSG00000234644 JAM2 EIF1AX CDK5RAP1 LRRC24 LOC105369595 ACOT7 LOC124902923
HSD3B7 IGFBP5 RPS6P25 NFILZ NDUFB11P1 PRKAR1A MIR4465 NOS2 CFAP52 CLDN6 ENSG00000264193 ENSG00000243802 ULBP3 VPS36 C10orf55 ENSG00000244062 LOC124900441 ENSG00000181741 AP001157.1 ENSG00000205464 USP32 AADACL4 ENSG00000227413 NTM POLR1G
NCDN FTH1P29 BRF2 EDN2 HYI-AS1 THUMPD1 DCAF12 CEP76 HENMT1 ENSG00000258569 AC016999.1 CFAP58-DT ZNF805 CD244 ENSG00000268163 ENSG00000235420 APOO ORC6 AC114956.1 TOMM20L SNORD115-3 DNAJC1 PKD1L1-AS1 CCDC150 PARVB
ENSG00000213926 MIR6719 RNU6-62P ENSG00000235410 KRTAP4-12 KMT2A ENSG00000219758 ENSG00000200304 KLHL18 CRLF1 ENSG00000235656 MIR196A2 SNORA5B COQ7-DT WWC3 ENSG00000243491 RBP3 YIPF6 BMX ZNF503 PTPRU MYL12B FNDC4 AC019080.5 ADAMTSL5
RNU6-198P BATF2 GK5 ENSG00000268279 RNU6-938P DYRK1A ENSG00000242770 CLDN2 TMA16 RPL32 ENSG00000257503 H1-2 CACNG8 PRDX5 CCDC88B ZBED3-AS1 LRRC28 ENSG00000274755 NFYC PSMB3 PLXDC2 ENSG00000234604 ENSG00000238290 NEK1 FNDC10
AC139497.1 SUPT20H RRAGD SLC8A3 AFF1 ENSG00000249105 STARD5 ADIRF ENSG00000254051 TMCC1 AL645608.4 ENSG00000260899 MAPK9 KCNS3 ADARB2 SLC6A6 HOXD1 SLC30A2 RNU7-61P RNU4-47P DCP1A YWHAEP7 KBTBD3 AL139286.2 LRIG2-DT
AC012321.1 AC092944.1 CLASP1 DNAAF5 ENSG00000272446 SHC1 ENSG00000271430 RALGDS AL162171.1 NIPSNAP3A ABCF3 ENSG00000236318 HMCN2 AC089998.1 C4orf51 MYG1 DYNC2H1 RNU6-739P GRIK1 CD163L1 LAMB4 CDH4-AS2 LOC101928596 PDCD1LG2 PRDM15
ENSG00000268729 LOC105371062 POLR2LP1 ENSG00000236094 ENSG00000236255 SMIM30 ENSG00000273340 UBE2R2-AS1 HSD11B1-AS1 ENSG00000276386 ENSG00000204662 ENSG00000272104 NPM1 SLCO1B3 ENSG00000257343 GPHRB ENSG00000249887 STRN4 FAM241A NCBP3 ENSG00000255666 ENSG00000270699 RAN PIGW AC010422.2
DPH5-DT TMEM269 POLR1B ENSG00000237193 RSRP1 CDCP2 ACYP2 S100A13 AC015795.1 ENSG00000279670 SPA17 ALKBH4 LY6S-AS1 MIR379 METTL2B AP000855.1 AOX2P AC084018.2 ENSG00000214546 PLK3 ENSG00000223600 FSD1 WFDC3 SLC25A48-AS1 ENSG00000276923
RPLP1P3 KDM1A PSMA1 TTC39C-AS1 CIMAP1C SMOC1 ERMAP TRMT2B MAGI1 RNA5SP40 ENSG00000267530 AL357140.2 LOC400627 RNASEH1-DT ADAMTS15 TXNDC12 RNU7-137P ENSG00000230457 SCARNA12 AC126768.2 LINC02951 ENSG00000265690 IFITM1 IFT80 CDH2-AS1
ASNSP1 SWI5 NACA LOC124900305 HES4 ARMCX2 ZNF578 ENSG00000225416 LINC03057 CYB5R3 ENSG00000280406 ENSG00000263787 LOC124904553 CSF2RA AL445430.2 LINC01750 HEATR6 OR10AG1 HYCC1 CRELD1 SEPTIN4-AS1 ENSG00000274716 FTCD BPNT2 DPP8
MCM9 SOCS5 ERCC5 C14orf119 PTENP1 LOC124905716 LRRN2 HAND2-AS1 PUS7L ENSG00000179420 ENSG00000272431 OR7E55P CRYZL1 TM4SF1 MIR589 ZNF264 GALNT3 WASL-DT AC068385.1 ENSG00000261265 LOC124900637 ENSG00000186448 AP3S2 AKIRIN2 RN7SL449P
FBXL20 MICA ABI3BP ENSG00000145391 GSDMD PDCD11 AOC2 ENSG00000261054 HOOK1 HELZ2 CDR2-DT MIR5692C2 HHLA1 ENSG00000279204 RN7SL2 SF3B6 GDAP1L1 ENSG00000227959 DIS3 KRT36 LOC124904114 TMPRSS11F UGT2B17 DLG2 PTPN23
RHOQ ENSG00000283228 CNTRL AK1 SIRT1 SLC9A9 LINC01203 ZBTB45 ENSG00000264575 KCNH2 ENSG00000280122 CIMIP6 PTPN20 TRAJ29 OR6M3P MUC4 TM4SF18-AS1 DNAJC5B HOXB-AS1 CCR6 ENSG00000279482 TRAV10 PAK2 TXLNGY ENSG00000239926
ENSG00000227453 AC004754.1 MBNL3 TEKT1 SNORD12C LOC283299 RPL7AP31 SOCS2 LINC02706 HPGD LOC100421308 LRRC25 SPTLC3 RNA5SP304 AC018730.1 CYB5A AC116366.1 PHACTR2P1 GOT2 ENSG00000201510 ZFAND2A-DT PEG13 ADAM18 CCDC85C AC100847.1
FBLN1 ENSG00000267335 TMEM184A KLHL20 AL133396.2 MIR3679 CCDC146 ENSG00000235121 LINC02243 CCR4 H2AC9P TIA1 XIST STRBP C1QBP AC095050.1 MAP2K6 MYCT1 AC107294.1 AC005753.1 PCDHGB6 NPHP1 NEUROG3 LOC100533787 ATG16L2
RNMT LIX1L-AS1 FABP4 AC012370.1 BICRAL ENSG00000224366 MAP2K1 REPS2 ENSG00000242791 MTND3P19 ENSG00000230500 POMGNT2 AC244250.1 TTI1 CBR3 MCCD1P1 LOC101928093 SIK3 ENSG00000264116 ENSG00000279368 PLA1A AC004148.1 PHACTR3 RNU4ATAC4P IGLV3-22
ENSG00000263063 MIR3185 STRIP2 ENSG00000273257 RABL2B MIR4503 AL022323.2 ENSG00000256827 LPO ZNF22-AS1 MC5R AL359915.1 MRPS17P1 AC092140.2 MFSD6 KATNA1 CEP83-DT RPP30 SARM1 FBLIM1 LINC03064 NBN PISD AC011374.1 LOC124903809
NR1I3 LASP1NB RPL7AP4 ENSG00000270728 AC097065.2 HLA-DMB LOC100128548 GFRA3 LOC442497 ZFP41 RPPH1 PNPLA1 RBPJ SNRPC ENSG00000253217 NUDT18 LINC03110 MRPS22 FOXC1 ENSG00000226072 TLE5 ENSG00000227962 AP000911.1 ROSSALIND ENSG00000230668
CDK2AP2 C22orf39 ZNF14 CHODL LOC100130801 ENSG00000254185 VAPA MIR4526 ENSG00000225879 ACTG1P22 ENSG00000279386 ENSG00000280277 NEDD8-MDP1 ENSG00000225076 AC007406.1 SUMF2 ENSG00000269859 RNA5SP261 ENSG00000259228 SUMO3 ABAT FCER2 AC106712.1 ENSG00000214018 ZBTB6
SMC1A ENSG00000277013 ENSG00000180221 ENSG00000281126 HEXA KIF24 AC022039.1 NANS MAP2K7 LIMCH1 SHCBP1 MYOM1 SPTLC1P4 LOC124906380 OR2Q1P AC021491.3 RNVU1-19 SRRD MBD2 P2RY1 BX072579.2 ATF3 CHN2 ZSWIM9 HECTD1
ENSG00000251396 SLC5A5 ENSG00000226659 TMEM167B-DT RASA2-IT1 ENSG00000255949 ENSG00000230331 E2F2 NELFA AC008438.2 N4BP2L2 RNU6-128P KIF27 NNMT EBP ENSG00000237728 ARHGAP27P1-BPTFP1-KPNA2P3 AC104532.2 PLAC9P1 PTGER1 SVOPL ENSG00000250432 SNORA5C ZNF285 LOC124904642
SLC47A2 ENSG00000272724 MS4A15 OXA1L HNRNPA3P2 AP001505.1 BAX DNMT1 TEX22 TATDN1 RSPH6A IL22RA1 RN7SL187P ADAMTS6 ENSG00000276535 ENSG00000280032 LINC01091 AC007603.1 NKX3-1 AC025176.1 MIR657 C1orf159 CFAP65-AS1 SLC9A3-OT1 ADGRE2
ENSG00000264458 RIOX1 NDRG1 METTL23 ENSG00000279724 AC009779.5 ENSG00000269755 FCER1A TMOD4 TMBIM4 PHLPP2 SEPTIN3 ENSG00000265313 ZNF853 GLI1 ATP8B4-AS1 H1-10 RNU6-392P ENSG00000271202 BECN1 ENSG00000267581 ZBTB25 RPL32P20 COL4A1 CROT
RASSF10 ENSG00000259064 AIG1 RNU6ATAC32P TMEM132E-DT GULP1 ITIH1 PRPF3 RN7SKP118 LOC100130357 LOC105372066 ENSG00000203706 LINC01587 TPSP2 ENSG00000133961 ENSG00000270441 ENSG00000235042 FGD5-AS1 ZNF519 ENSG00000234927 RAD54B FGF14 OCEL1 OR7A19P ENSG00000237669
LOC124904498 COL17A1 INTS6 ENSG00000260861 CYP3A7-CYP3A51P CHMP6 DLEU1-AS1 CT75 TMX4 PLAC8 SLC15A3 SNHG21 AL589863.1 AC012464.3 TAX1BP1-AS1 VILL SLC17A6 MISP KLRB1 PRR27 GZMM AC016383.1 GMDS-DT LINC02607 ENSG00000275121
RHNO1 ENSG00000270321 ENSG00000258529 DHX57 ENSG00000198948 MYL6 ENSG00000279447 RERE ENSG00000225183 RN7SL446P PTPN18 ALKBH6 LOC101927511 AC091163.1 ENSG00000247570 ASPHD1 ENSG00000283142 ENSG00000261071 AL133343.1 IL21-AS1 LOC124903629 GBE1 MLLT10 SLCO4A1 CLEC20A
UBE3C AC016722.1 USP25 RNU6-195P AC104472.1 NT5C3A AL353699.1 ENSG00000267261 SDCBP2-AS1 TFB1M INHBA RNA5SP489 AP003486.1 UBE2V1P10 VCAN AC016168.1 RNA5SP113 CAPG DCPH1 ENSG00000235968 DCAF10 LINC00841 NDUFB9 RNU5E-4P COG1
ENSG00000148362 SMG6 FXYD6-FXYD2 LAPTM4B SRGN SC5D ENSG00000245750 AC092673.1 HLA-F-AS1 SNAI1 ENSG00000270282 SLC14A2 CBLIF ZC3H7A CA13 TMEM18 HNRNPH1 ENSG00000280115 PSD3 MIR8066 ENSG00000229520 ADIPOR2 KCNC1 DUSP9 NFAT5
DDX1 MTNR1B ENSG00000273030 CPPED1 H3C5P VTRNA2-2P PAPPA2 RCN2 URI1 RN7SL380P LINC02026 ENSG00000231160 RGS1 CAPN11 SURF2 ENSG00000258101 LOC101930276 SGCE ENSG00000261239 ARHGEF28 FEZF1-AS1 TAAR1 CLTC RN7SL11P ENSG00000239517
RNU6-1167P ENDOV ENSG00000258896 CCDC60 SRCAP RNU6-95P HOXA10 ENSG00000258892 MIR6505 RPL36AP26 ENSG00000267748 VPS50 C17orf75 B4GALNT3 ENSG00000225552 DPY19L1 ENSG00000118976 MIR3124 FDXACB1 TNNI3 RAB11FIP4 PNMT EGR2 AL358394.1 STK24
AC090617.1 CHILL1 ENSG00000253882 SNORA65 AEBP1 ENSG00000227634 ENSG00000275294 SMAP1 ZNF214 ENSG00000256825 RN7SKP147 METTL18 CCNA2 BCL3 SMARCC1 MTATP6P26 SNX21 FAM186B AL133247.1 AGGF1 TPGS2 GPIHBP1 LOC105377261 RGS7BP C1QTNF3
PEX5L-AS2 SRSF6 AC026471.4 ABCB1 LINC01844 KIAA1755 CLGN AL591719.2 ZNF831 CHN1 ZNF506 DDX11L2 LINC00559 ENSG00000279138 ENSG00000255900 ZEB2 ALDH3B1 SH3BGR RNA5SP146 LINC01962 LOC105376892 ZNF229 HTT-AS FRAT1 BNIP3
RNU6-925P AC008738.1 KCNK7 ENSG00000273269 ZNF496 MIR3181 LINC02875 ABI3 RN7SL749P C8orf58 ENSG00000280396 UBE2C RNU6-211P SSTR3 MIR6829 INKA2 RPS19P7 MCC CAV2-DT ENSG00000269693 NKD1 ENSG00000227706 TIFAB-AS1 ITPK1-AS1 RAB4B
FAM131C2P RHOV RAD51B MYH15 MIR548F1 DLC1 SPINDOC AC051619.6 ENSG00000234713 H4C12 ZNF654 H2BC20P LYNX1 MARCHF4 ENSG00000255265 AL359555.1 LRRC8A ENSG00000199880 SPG21 MRTO4 AC007991.2 SNORD51 LINC02366 AL157371.1 AF064860.1
ELOA CATSPER1 ENSG00000268870 TRIM32 CNTN1 MRPL42 KRT16P6 OR9G2P RPS18P4 AL391335.1 RORA-AS1 EMBP1 MIR7843 FAM43A ENSG00000253364 PNPLA6 TBX19 KLK15 ENSG00000262097 ENSG00000213539 LINC00513 AC098479.1 WTAP TOP1 LOC124905166
HDHD3 AC021237.1 PITPNA-AS1 H4C9 SPIRE1 NWD1 MIR5708 AC078850.2 PSIP1 ARPP21 ENSG00000279149 ITM2A KLHL21 PCYT2 FYRD1 ENSG00000267676 MIR1283-1 SH3GL2 FMO9P MIATNB YY1AP1 HSFY1P1 BLMH TMEM277P KDM5B
IZUMO4 ACTL8 ADAR LOC124900473 RN7SL535P SHANK1 EEF1A1P14 PHYKPL VPS39 ENSG00000203362 H2AC4 ENSG00000278876 ENSG00000259500 MYEF2 XRCC2 AC084824.5 AMPH BRD3 LARP4 RNU1-67P PGBD4 GHRLOS TFF3 BARHL1 HR
DRAXIN BANCR ENSG00000125695 KLF17P2 RNU6-745P PIN4 ARHGAP5 CEP104 SRGAP2 ENSG00000255807 METAP2 NDUFB4 GAB3 CTNND1 AP005432.1 LOC124905258 ENSG00000224547 AL121583.1 ZNF768 PCNPP2 RPL39L MRE11 AL121894.2 AP001372.1 SPAST
ENSG00000223505 RN7SKP161 KRTAP6-2 RPL19P14 SCARNA8 CHROMR NIPA2 ENSG00000233377 TMEM147-AS1 AC099314.1 RNA5SP362 CDC42BPG AC012451.1 PIN1 ARSJ PDCD4 ATOH8 WIPF1-AS1 ALOX12 IL12A-AS1 LINC03007 MTND6P20 AC078909.1 RNU6-1062P NAGPA
RABIF MXD4 LSM14B C4orf33 DAGLB MTSS2 TMEM203 IER3 CDKL1 DNAJB7 RNU6-1158P WBP4 GS1-24F4.2 UNC93B1 MIR7157 PDLIM5 RN7SKP276 AC073941.1 SIRPG SLC39A14 RBBP5 WASL SNX24 TIMMDC1 RBPJL
LY75-CD302 ENSG00000227081 MOSPD2 AL365436.2 AC087280.2 ANAPC1 SDF2 ZNF749 CORO2A HOMEZ USP28 ZNF692-DT ENSG00000265451 ST8SIA4 ENSG00000258886 DENND6A SAMD7 RNU6-1162P RNU7-22P SLC13A4 SNX3 RNA5SP458 GRB7 SMIM10L2B TMEM163
ZMAT4 HNF4G TRGV3 SAP30L-AS1 MYH7B AC021860.1 NT5DC1 GPALPP1 TMX1 MIR1-1HG TRAP1 AL732437.1 AC110597.3 ELAVL2 WFDC21P ENSG00000267352 RPS26P21 ENSG00000253560 HTR3E ENSG00000228404 CHKB-DT ENSG00000220256 JAGN1 DPF1 NET1
KCNJ16 AFG2A MAP3K5 FAM171A2 C4BPAP2 ZNF100 CYTOR ENSG00000242162 RPSAP31 ENSG00000116957 MAP10 GNG10 ENSG00000268266 DDX19A-DT CNKSR2 MSC LOC124900291 ADAMTS7P4 LINC02282 AC011363.1 TMT1A ZDHHC4 SLC25A45 RAP2B ENSG00000249673
BMS1 PLCD1 ZNF20 LINC00929 CLUL1 MTO1 PILRA RPAP2 Z99758.1 LOC105370947 TGFBR2 TRIM59-IFT80 KRI1 ANKRD2 AC087683.2 RPL31P6 C9orf50 ENSG00000275372 ALMS1 AC005740.4 LBX1 ENSG00000239445 AL354811.1 LOC107985020 ENSG00000215154
KPNA6 BRMS1L LINC01978 RNU6-1149P EFCAB12 MIR511 TRIM5 CHRAC1 RAB39A DPYSL3 CRTC2 AL024497.1 SMAD5 PTGES3L-AARSD1 AL050344.1 TAS2R8 AC003988.1 ENSG00000248231 ZFTRAF1 GCN1 ISM2 ENSG00000229785 CTSH ENSG00000255121 ENSG00000253917
ADCY8 ENSG00000254706 ENSG00000279536 WEE2-AS1 FUBP3 EDNRB AL162741.1 CHD6 ENSG00000228082 PXYLP1 MIR8059 AC013436.1 TRAPPC6A OSGEPL1 MIR150 RNU7-54P SCUBE3 PSMA7 RN7SL49P AC010181.2 ATP6V0C KRTAP27-1 RNU2-23P CISD1 CT70
EPB42 RNU6-1042P TCTN2 CCDC66 MIR4466 ENSG00000242267 TRBV11-3 AC133106.1 ENSG00000258741 ENSG00000231304 RIMKLB NRXN1 LINC00334 HID1 RNU1-91P CREG2 HAX1 TEX11 CHST12 LOC100289037 MIR7850 SLC23A2 MTCYBP8 LHX1-DT AC084809.1
JKAMP HJV AC068789.1 ARL6IP5 LINC02642 AC117386.1 PHOX2A PDK1P1 MAPK14 ENSG00000249085 CNDP2 KNDC1 SIMC1 PFDN1 AC090589.2 UBXN2A SERGEF ENSG00000249650 AC004828.1 SLEAR ENSG00000233456 RNU6-159P AC022558.1 ENSG00000259375 COCH-AS1
LINC01497 SFTPB MIR518F AC083900.1 ERICH4 ENSG00000249863 INSIG1 AC093484.4 ENSG00000250618 MIR548O ENSG00000279410 LPXN AC062004.1 LINC02168 RNU6-672P MIR548F3 AP003501.1 AC091212.1 PPP2R1B SNORA35 TMEM220 RNU6-361P ADAM17 ENSG00000234274 ENSG00000256943
ENSG00000248717 ZDHHC5 AL359475.1 TMEM229A CSDE1 SMIM15 PRH1-PRR4 C2orf76 EIF2AK4 ENSG00000248911 AP001160.2 AC105020.2 AC009396.1 STK35 GDI1 IRF7 RACGAP1 ENSG00000249860 ENSG00000267744 MAB21L4 MIR6133 ENSG00000257649 LOC101929270 MIR2113HG C2CD3
ZNF836 IFT74 PSG4 FRMD8 GALNT9 IL34 ENSG00000229582 BRD4 OR5D13 GPM6B DEPTOR ENSG00000275981 LSM2P1 AL137027.1 CCDC40 INPP4A TMEM43 CYFIP2 MT-TY ERLIN2 PHF1 PCNA GGCX EIF3F H4C5
ENSG00000238143 ENSG00000279341 FBF1 LOC105373974 SYDE1 SPIDR C5orf24 MTHFD2P1 PCDH10 HNRNPK HAS1 RNU6-1 LINC00454 AL133304.1 TAF11 OR4N1P ZNF488 C10orf143 ENSG00000276208 PECAM1 RPL7AP62 ENSG00000254388 RRBP1 ENSG00000188223 NOA1
MCAT ANKS3 GPR179 RPL36P10 PALM RPL7AP47 AC022392.1 FIGN ENSG00000255439 ENSG00000233684 ENSG00000248745 RREB1 PCDH19 ZSCAN22 AMBN CHST11 TMEM141 ALDH1L1-AS1 RNU1-78P PARP10 IGF2BP1 PIK3R6 ENSG00000227775 MGAT1 RN7SL70P
LINC01970 MATN4 AC018766.1 SLC22A9 TRAJ3 SPPL2A ENSG00000227953 CALHM2 NHEJ1 UBA6 NT5C2 UBOX5-AS1 NUGGC CELP SNORD34 HNRNPUL1 RNU7-181P MIR1295A NME1-NME2 AGAP11 C12orf57 HLA-DOB CCND1 AC012557.2 ENSG00000260608
CABP1 ANGPTL6 FOCAD-AS1 DZIP1L ZNF593 RAD17 OR10A5 PRSS38 PIGO RNU6-1220P AC103858.1 ENSG00000214646 DAO RASSF7 LOC124902815 AC027601.3 SMURF1 RCN3 PITX1-AS1 BNIP3L ARMC7 LOC359819 PSMB9 RHO MIR1207
ZNRF1 LINC02644 ANKRD7 UBE2V1P5 NRGN MYL9 ENSG00000255376 LIN54 AC002511.1 ZKSCAN1 ENSG00000278643 ZNF776 AC006482.1 NIPA1 AC087257.1 AC064801.1 AC127029.2 ENSG00000124593 ENSG00000262583 AC006305.1 FBXO45 OR52J1P NAALADL1 LOXHD1 ENSG00000231856
MIR3907 MIR4290 AC025283.2 LINC01778 COPB2-DT DSTYK ENSG00000258285 QSER1 RNF32 USP35 OTUD5 ENSG00000259074 MAPKAP1 BFSP1 RN7SL418P CD27 ANKRD13A RN7SKP15 MDM2 TCHHL1 USP44 DCUN1D1 A2MP1 FER1L4 OR2Y1
LTBP2 SNORD114-28 WDR18 ENSG00000224426 ILDR1 ATP5F1A LINC00867 DHFR2 SLC38A9 STT3A-AS1 ZNF518A RBM47 ZNF324B C5orf58 STMP1 STXBP1 AC091544.4 ENSG00000258114 CLPB DYRK4 KASH5 COMMD2 ERBB4 ENSG00000279015 RNU6-64P
CAPN5 DENND2D AC092295.1 TBC1D13 SLC36A4 ENSG00000239503 LCOR ZNF629 HS3ST5 AC087500.2 DTX3 RNA5SP112 TTC28 KIF1C FAUP4 ENSG00000271086 OPN1MW ASB11 NEK4 CTDP1 MATCAP2 RNU6-530P ARL4C AC080075.1 ENSG00000267396
AC099542.2 AC087481.3 AC010280.3 OSTCP2 ARHGAP30 RAG1 TMSB10 CFAP61 MIR2053 GXYLT1P5 SREBF2 TNIP1 SCPEP1 RPS16P1 ABHD1 LOC124901405 LINC03199 PM20D1 RNU6-191P ENSG00000265799 EGFLAM-AS5 PLB1 PSMC2P2 DAZAP2 SYNPR
AC007216.3 GSN-AS1 NFE2L1 CEP97 ENSG00000255518 RNU6-433P RHEBL1 RNU1-52P ENSG00000257384 ENSG00000232663 PALB2 FAM218A MRPS18B AC092139.1 CPSF2 ENSG00000278592 RBM43 HDAC4 RAPSN RNU2-33P UBXN7-AS1 ENSG00000283101 ENSG00000280281 PSMA2 RAP1B
CLN6 RBPMS B4GAT1 RNASEH2B TYW1B SMIM18 LURAP1L RPLP1 SNORA84 NCAM1-AS2 AGA AC017002.1 DYNLL2-DT MAX-AS1 LINC02761 PCNX2 H2BC10 LINC00850 B4GAT1-DT GUF1 UTY POLR3B RILP MIR6812 USP36
ENSG00000255513 ENSG00000262000 KRTAP10-5 TMX2 LPGAT1-AS1 IFRD2 HDX GOLGA1 AC139530.1 ENSG00000262670 AC114776.1 TBXAS1 ENSG00000276418 RN7SL720P AMMECR1L LINC02112 RNU6-732P AC096745.2 H4C8 ASGR1 SCN4A APOOP2 LCN1P1 PIP4P1 AL158071.5
ARMCX3 CHPF SLC30A8 ERAL1 AC020897.1 ENSG00000189423 MIR4437 ENSG00000272677 ENSG00000274430 SH3BGRL SDK2 GRHPR OR56B2 DCK TNPO3 MYCBPAP MEOX2 VTRNA2-1 GTF2IP9 REM1 SLC3A2 LINC01162 RTN1 RNF207 ENSG00000258793
LOC105370887 KHDRBS3 FTX CTNNA1-AS1 EPOR RPSAP18 SERPINA12 BCAM GADD45B AC110769.1 LINC02685 ENSG00000279019 ENSG00000258870 KNOP1 SLC6A17 MIR342 ENSG00000255552 CXCL3 WDR25 CWF19L2 DPY30 MACC1 MIR4684 MIR3152 LZTFL1
PRPF19P1 AC104794.5 MDK SDE2 ENSG00000231296 LINC02831 PKM ASAH2B RNVU1-15 ENSG00000240766 PTPRG-AS1 C16orf86 RN7SKP160 CCL20 SUGT1 ENSG00000277269 RAI2 PLEC SNORA11B BNIPL ENSG00000234494 COX7CP3 NDUFB2 CNTD1 AC024267.6
ACKR5 PRAME-AS CCNYL1 ENSG00000267022 LRRCC1 SNRNP200 CPAMD8 RNU6-827P AL121985.1 ENSG00000261774 PDCD1 TUBB8P6 IBTK ENSG00000265798 AC128707.1 AC105031.2 MIF4GD-DT TYRO3 PTPN2 CNOT8 KLHL17 BTNL12P AC090907.1 PLEKHM1 RPL7L1P21
GBX1 RBM7 PCDHB2 ENSG00000266473 MIR3131 TMEM267 CHAF1B RPS10-NUDT3 PIK3CA-DT CEBPG CLECL1P RPL23AP1 POLE2 ZFP14 ALKBH8 CCNG1 RN7SL126P RNU2-19P MIR210HG MIR4251 SRSF7 SNORA79B LOC101927495 SNORD15A LOC101927572
ATG9B PPP4R2 ZNF23 CRIM1 TSC1 PLEKHF1 NRN1 MIR548V ENSG00000240033 ARV1 PTK7 CYP4B1 AL450263.1 INO80E AC129510.1 ENSG00000264914 APBA1 SCMH1 SHC4 LRWD1 AC053513.2 N4BP1 PIK3AP1 RNU6-354P AC012442.2
RPSAP25 IL1RAP PRELID2 FNDC3B SNORC ENSG00000255669 ENSG00000268864 AC007728.3 ENSG00000260943 TBC1D31 RN7SL587P DENND5A TET3 AC010485.1 TRIM25 PSMB1 MAN2A2 AC019209.3 AC022893.3 DIAPH2-AS1 AL132640.3 SUGT1P4-STRA6LP AC010654.1 NPHP3-ACAD11 ENSG00000260113
ADA2 ENSG00000254512 ADCY10 RNU6-669P U2AF1L4 APIP MTDHP5 LOC124900236 GRIP1 ENSG00000260233 LINC01036 LINC02915 COL16A1 ENSG00000259019 COL25A1 AC073316.1 UBE2Z ENTPD3-AS1 CALCRL LMBRD1 SNORA24B RBM11P1 KCNA6-AS1 ENSG00000279409 MIR200C
NME7 PRDM16-DT POMC USP47 ARL10 ALDH2 MIR326 LOC100420066 TECPR2 ENSG00000276074 AC243829.1 RN7SL216P ENSG00000266561 AL137802.2 AP001453.1 ENSG00000278382 LOC730338 ZDHHC12 ZNF451 AC011455.1 TM9SF1 AC009269.3 SLC17A8 ENSG00000228626 IFT20
ENSG00000270892 RAD51 LGALS8-AS1 ZNF503-AS2 ENSG00000241202 LINC00261 TANC2 RNU6-163P ENSG00000237746 PDXP-DT NSG2 DSC1 ENSG00000250264 ADIPOQ-AS1 ARHGAP29-AS1 ENSG00000234261 ENSG00000267426 VPS9D1 DLG1 CETN2 GBA1LP TP53BP1 ENSG00000213045 RAB5IF ARL6IP1
ENOX1 AC022695.3 IFTAP NECAB3 NSA2 AC127537.1 RNU7-174P GJA1 ENSG00000225138 HYAL2 RNA5SP390 COX20 OOSP1P1 WDR90 ENSG00000261242 MKS1 C9orf78P2 BAG3 KIF12 MIR4482 MSN POLDIP3 ENSG00000219368 ZRANB3 ZCCHC10
C1orf122 ENSG00000273004 TCEANC ZNF212 BX255925.1 SWT1 EDDM3A RGMA NFKBIB DVL2 SLC2A12 NACAD CU104787.1 LINC02565 RNU6-1191P ENSG00000274562 SLC19A4P AP3B1 AC008764.2 FAN1 AL590705.1 TLR3 ENSG00000267628 HADHB RN7SL775P
AMN1 SLC43A3 ENSG00000260874 RPL3P1 POU5F1P6 LIX1L TGILR KLHL6 EBNA1BP2 CCNT1 ENSG00000250049 LINC01679 GPR157 IL32 POLB LOC100420298 SUGT1P3 AC233280.1 TAP2 IGHV3-65 PHF23 LOC124900471 TIGD4 SLC4A1 AC130651.1
MTG2 ENSG00000238166 PKN2 AL445645.1 TAFAZZIN RPS8P7 RNF25 AGFG1 EIF4EBP3 RNU6-638P AL353150.1 LOC124900559 COA3 AL049780.2 AL596247.1 ENSG00000270259 ENSG00000235493 RASA4 ENSG00000240463 EEFSEC LOC105372143 MIR3926-2 AC018521.7 FDX2 IRX4
ENSG00000215237 ENSG00000260669 GET4 AL358876.2 EDEM2 CDK6-AS1 STARD6 ICMT ITSN1 TMC8 AC084855.1 ENSG00000272801 HARBI1 CAMTA2 ENSG00000214380 PDCD6IP ARMH3 TRUB2 TPRA1 PAQR8 RNU6-553P ENSG00000282527 ENSG00000260184 AC079385.3 FAM229B
AC233976.1 ERCC6 LOC124905092 BRPF3 KEAP1 CCDC159 ENSG00000233792 AC089999.1 CSF1 TRGV2 TUBBP1 SNRPA1-DT DPRXP3 LINC01432 LOC100128059 CDH11 RN7SL419P PPP1R9B CCDC172 SBF1 A1BG-AS1 RNA5SP205 RNU6-42P CCDC3 SLC31A1
ENSG00000168852 HIP1R MIR548A2 CCDC181 HNRNPU TSPAN2 CD63 SEZ6 SPTBN1 ELOVL1 ECPAS KCNA1 C3orf38 ENSG00000259452 BUD13-DT LOC124901861 ENSG00000277922 SYP-AS1 PUDP LOC100131496 ENSG00000233200 TMEM50B NUP35 ENSG00000225398 KCNC4
LCA5L TMEM204 ENSG00000274934 AL121929.1 LINC01558 ENSG00000270689 ENSG00000265179 ENSG00000213077 ENSG00000283000 VPS26B SDCBPP1 LOC124900530 ENSG00000233010 RPS7P8 SAV1 TRMT10C ENSG00000269800 MC1R NARF-AS2 ENSG00000244573 ENSG00000279243 SNORD36B ASPDH DNAJB11 SNORD74B
MMP1 ENSG00000282988 AC012081.1 AC105206.1 ENSG00000250560 RNU6-428P NUDT3 PRAME PIAS3 MIR4774 ENSG00000233664 H1-9P HSPA12A EIF3J-DT TRAJ41 ENSG00000259440 HNRNPA1P57 MIR3180-5 UQCRHP1 BEND3 PDE3B RPS4XP18 SMIM14-DT FCHSD2 RN7SL340P
SPAG9 AL161669.3 AP001085.1 RPS27P30 HECTD3 ENKUR LIMS1 ENSG00000274819 ENSG00000251569 AATBC SPMAP2L INAFM1 MNX1 RAPGEF4 SNX11 SLAMF7 NIM1K ZNF358 ENSG00000275381 LINC01192 AC004597.1 ENSG00000259389 TPM4 ADCY4 PDP1
ENSG00000267737 ZNF641 MAP4K2 NYX CR559946.2 GPR34 AFG3L2 GSN LTBR RRP15 SEPTIN7P1 EDA2R DDX60L MKRN2OS TSC2 HABP2 ENSG00000253618 AC116667.1 AC087311.2 AL136439.1 ENSG00000282278 SCOC MIR8054 SLC8A2 GCA
MTCYBP11 ENSG00000283332 AC092354.1 ENSG00000141858 EIF2AK2 MIR145 AC013480.1 SMIM1 APOC4 ENSG00000226954 LOC105370103 AC093249.2 TRIO RNA5SP429 HLX-AS1 ZBTB7A CCL15 AP001178.1 TMPO PIP5K1C IFT172 THAP9-AS1 LNPK TRAJ34 LINC01744
ENSG00000255027 AC089998.4 LMNA TAPBP RNU1-94P ENSG00000278102 PNPO PIEZO2 TEC OR5G3 SAMD4A ENSG00000271508 ENSG00000227607 TENT5B FAM241B AC026780.2 ENSG00000232504 XPNPEP3 LINC01910 LINC01933 STIM2-AS1 AC023302.1 PKN2-AS1 MIR1256 BBX
